# positive regulation of heart growth

Organism: Homo sapiens
Source: Gene Ontology annotations
Aspect: biological process
Evidence codes: IEA electronic annotation; ISS sequence or structural similarity

Any process that increases the rate or extent of heart growth. Heart growth is the increase in size or mass of the heart.

Genes annotated directly (4):
- ACACB (acetyl-CoA carboxylase beta): involved in, IEA
- BASP1 (brain abundant membrane attached signal protein 1): involved in, ISS
- PROX1 (prospero homeobox 1): involved in, ISS; IEA
- WT1 (WT1 transcription factor): involved in, ISS

Further genes annotated to more specific terms (31):
- RBPJ (recombination signal binding protein for immunoglobulin kappa J region)
- MIR204 (microRNA 204)
- ZFPM2 (zinc finger protein, FOG family member 2)
- MIR208A (microRNA 208a)
- EDN1 (endothelin 1)
- TBX20 (T-box transcription factor 20)
- MIR222 (microRNA 222)
- GLI1 (GLI family zinc finger 1)
- ERBB4 (erb-b2 receptor tyrosine kinase 4)
- TBX2 (T-box transcription factor 2)
- MEF2C (myocyte enhancer factor 2C)
- FGFR2 (fibroblast growth factor receptor 2)
- CCNB1 (cyclin B1)
- NOTCH1 (notch receptor 1)
- BMP10 (bone morphogenetic protein 10)
- MIR199A1 (microRNA 199a-1)
- PIM1 (Pim-1 proto-oncogene, serine/threonine kinase)
- YAP1 (Yes1 associated transcriptional regulator)
- MIR590 (microRNA 590)
- MIR19B1 (microRNA 19b-1)
- CDK1 (cyclin dependent kinase 1)
- BMPR1A (bone morphogenetic protein receptor type 1A)
- MIR19A (microRNA 19a)
- IGF1 (insulin like growth factor 1)
- NRG1 (neuregulin 1)
- MIR17HG (miR-17-92a-1 cluster host gene)
- MIR509-1 (microRNA 509-1)
- AKAP6 (A-kinase anchoring protein 6)
- TGFBR3 (transforming growth factor beta receptor 3)
- FGF2 (fibroblast growth factor 2)
- MIR548C (microRNA 548c)

Identifier: GO:0060421
Parent terms: is a positive regulation of organ growth; is a regulation of heart growth
Regulates: positively regulates heart growth
Child terms with annotated genes: positive regulation of cardiac muscle tissue growth (31)
